Pathway: calcineurin signaling pathway
Species: Rattus norvegicus
Database: Rat Genome Database Pathway Ontology annotations
Description: Calcineurin - a calcium/calmodulin dependent serine/threonine phosphatase - plays important regulatory roles in cardiac muscle growth and differentiation, memory processes and apoptosis.
Identifier: PW:0000315
Parent terms: is a calcium/calmodulin dependent signaling pathway; is a serine/threonine-specific phosphatase mediated signaling pathway
Evidence codes: ISO sequence orthology

Genes annotated directly (9):
- Nfatc2 (nuclear factor of activated T-cells 2): ISO PMID:15336966
- Nfatc3 (nuclear factor of activated T-cells 3): ISO PMID:15336966
- Nfatc4 (nuclear factor of activated T-cells 4): ISO PMID:15336966
- Ppp3ca (protein phosphatase 3 catalytic subunit alpha): ISO PMID:15336966
- Ppp3cb (protein phosphatase 3 catalytic subunit beta): ISO PMID:15336966
- Ppp3cc (protein phosphatase 3 catalytic subunit gamma): ISO PMID:15336966
- Ppp3r1 (protein phosphatase 3, regulatory subunit B, alpha): ISO PMID:15336966
- Ppp3r2 (protein phosphatase 3, regulatory subunit B, beta): ISO PMID:15336966
- Rcan1 (regulator of calcineurin 1): ISO PMID:16415348
